GO term: chemokine activity
Species: Mus musculus
Database: Gene Ontology annotations
Description: The function of a family of small chemotactic cytokines; their name is derived from their ability to induce directed chemotaxis in nearby responsive cells. All chemokines possess a number of conserved cysteine residues involved in intramolecular disulfide bond formation. Some chemokines are considered pro-inflammatory and can be induced during an immune response to recruit cells of the immune system to a site of infection, while others are considered homeostatic and are involved in controlling the migration of cells during normal processes of tissue maintenance or development. Chemokines are found in all vertebrates, some viruses and some bacteria.
Identifier: GO:0008009
Parent terms: is a cytokine activity; is a chemokine receptor binding
Aspect: molecular function
Evidence codes: IBA biological aspect of ancestor; IDA direct assay; IEA electronic annotation; IMP mutant phenotype; ISO sequence orthology; ISS sequence or structural similarity; TAS traceable author statement

Genes annotated directly (28):
- Ccl28 (C-C motif chemokine ligand 28): enables, IEA; IBA; ISO; ISS PMID:10781587
- Ccl17 (C-C motif chemokine ligand 17): enables, TAS PMID:9835618; IEA
- Ccl21b (C-C motif chemokine ligand 21B (leucine)): enables, IEA; IBA; ISO; ISO PMID:9300671
- AI182371 (expressed sequence AI182371): enables, ISO
- Ppbp (pro-platelet basic protein): enables, IDA PMID:23550035; IEA
- Cxcl1 (C-X-C motif chemokine ligand 1): enables, IEA; ISO
- Cxcl14 (C-X-C motif chemokine ligand 14): enables, IEA
- Cxcl16 (C-X-C motif chemokine ligand 16): enables, IDA PMID:11017100; IEA; IBA; ISO
- Cxcl12 (C-X-C motif chemokine ligand 12): enables, IDA PMID:12183377; IEA; IBA; ISO
- Cxcl9 (C-X-C motif chemokine ligand 9): enables, IEA; ISS; IBA; ISO
- Ccl20 (C-C motif chemokine ligand 20): enables, IEA; ISO
- C3 (complement component 3): enables, ISO
- Cx3cl1 (C-X3-C motif chemokine ligand 1): enables, IDA PMID:9177350; IEA; IBA; ISO
- Cklf (chemokine-like factor): enables, IBA; IEA; ISO
- Gpr15lg (G protein coupled receptor 15 ligand): enables, IDA PMID:28900043; IEA; ISO
- Ccl3 (C-C motif chemokine ligand 3): enables, IDA PMID:7594543; IEA; IBA; ISO
- Ccl25 (C-C motif chemokine ligand 25): enables, IDA PMID:10623805; IEA; IBA; ISO
- Cxcl13 (C-X-C motif chemokine ligand 13): enables, IDA PMID:15972452; IEA; IBA; ISO
- Cxcl15 (C-X-C motif chemokine ligand 15): enables, IDA PMID:10228029; IDA PMID:10714680; IEA; IBA
- Cxcl3 (C-X-C motif chemokine ligand 3): enables, IDA PMID:14764687; IEA; ISO
- Xcl1 (chemokine (C motif) ligand 1): enables, IDA PMID:7973732; IDA PMID:9973465; IEA; IBA; 1 more
- Cxcl2 (C-X-C motif chemokine ligand 2): enables, IEA; ISO
- Hc (hemolytic complement): enables, ISO
- Cxcl10 (C-X-C motif chemokine ligand 10): enables, IEA; ISS; IBA; ISO
- Ccl21a (C-C motif chemokine ligand 21 (serine)): enables, IDA PMID:12200351; IMP (occurs in T cell) PMID:27400149; IEA; IBA; 1 more
- Ccl19 (C-C motif chemokine ligand 19): enables, IDA PMID:12200351; IEA; IBA; ISO
- Ccl5 (C-C motif chemokine ligand 5): enables, IEA; ISS; IBA; ISO
- Cxcl17 (C-X-C motif chemokine ligand 17): enables, IMP PMID:38298146; IEA; ISO; ISO (part of positive regulation of cytosolic calcium ion concentration; part of macrophage chemotaxis; part of chemokine-mediated signaling pathway; occurs in macrophage; occurs in lung) PMID:25411203

Genes annotated directly: enables, IEA; IBA (4):
- Ccl21c
- Ccl22 (C-C motif chemokine ligand 22)
- Ccl27a (C-C motif chemokine ligand 27A)
- Ccl8 (C-C motif chemokine ligand 8)

Genes annotated directly: enables, IEA; IBA; ISO (12):
- Ccl1 (C-C motif chemokine ligand 1)
- Ccl11 (C-C motif chemokine ligand 11)
- Ccl12 (C-C motif chemokine ligand 12)
- Ccl2 (C-C motif chemokine ligand 2)
- Ccl24 (C-C motif chemokine ligand 24)
- Ccl26 (C-C motif chemokine ligand 26)
- Ccl4 (C-C motif chemokine ligand 4)
- Ccl6 (C-C motif chemokine ligand 6)
- Ccl7 (C-C motif chemokine ligand 7)
- Ccl9 (C-C motif chemokine ligand 9)
- Cxcl5 (C-X-C motif chemokine ligand 5)
- Pf4 (platelet factor 4)
